Organism: Homo sapiens
Source: Harmonizome dataset COMPARTMENTS Text-mining Protein Localization Evidence Scores
Set type: cellular component
Association: protein-cellular component associations from automated text-mining of biomedical literature
Measurement: association by text-mining

Genes (538):
PDGFB, CWC15, PHF12, CD79A, TRIM5, PPIA, CD4, ERVW-1, IGHV3-30, GP5, GSTM1, SEC24B, CPM, ARF1, ERF, CDSN, MRPL58, SEC13, MMP11, RNASEH2A, HBG1, KRAS, SP6, ACKR1, SLC10A3,
COLQ, NUPR1, CDKN2A, SH2D3C, BZW1, SH2D3A, APOBEC3G, CPN1, MX1, PPEF1, NTSR1, EXOSC4, HBE1, GLB1, GSTA1, ZNF195, GSTA3, CRYGD, GSTA4, GSTA2, HSPD1, ZNF185, CD3D, PPBPP1, STRBP,
CXADR, SEC24C, CAV1, SEC23A, SOS1, RNASE1, HSPA4, DUT, ZMYND10, HLA-A, GUSB, CDA, CENPV, NAA30, BEAN1, SEC24D, GRN, GYPA, TRIM6, PDE6D, SEMG1, SLC25A20, MMP10, ZNF274, ARFGAP2,
GP2, HLA-B, LMAN1, RAF1, GYPC, DDX19B, LRCH1, C3orf18, TICAM2, PVR, FGL2, IFNA1, ALPG, ALPL, ALPP, FRY, LYZ, SRI, ZKSCAN7, RHOBTB2, LINC01587, HNRNPA1, MPLKIP, IRF3, PLIN1,
OR1L1, CD46, GYPE, BRD3, TNPO3, CHORDC1, FURIN, S100A10, FCN3, SEC23B, LUZP6, KLHL21, CLPS, SEC31A, SLC43A1, IKBIP, F11R, DAXX, DNAH8, TFRC, NAA50, TRIM34, TRIM6-TRIM34, AP1M2, CPSF6,
TSG101, NANP, SEC24A, GPR162, TSPO, SNAP91, SLC50A1, AP2M1, GP6, SFTPB, DBT, DHRS2, ARFGAP3, TMEM51, NAA35, SAR1B, PPBP, PUS3, GOLIM4, SH2D1A, TFF3, ALB, CTRL, PLIN5, IMMT,
DEFA5, NPTN, CAV2, DNA2, YJU2B, IL2, HLA-C, LTB, CD55, PLIN2, VLDLR, MGAM, SEC16B, CDK5RAP1, GLYATL1, TAT, REXO1L1P, ZNF17, ARF6, HSPA8, SAR1A, PRAMEF20, SERINC5, IFNB1, TNF,
ZIK1, TP53, CSN1S1, LRBA, RAB1B, MKRN1, PAGE1, TMED3, GOLPH3, TCF3, PIP, PRMT6, CCR5, XPO1, SEC16A, COPG2, SERPINA5, FUT2, AP3B1, PSG5, PIF1, PRNT, NSF, HLA-DPB1, TPPP,
ARF3, NXT1, SCG5, CAPNS1, PRR11, RRM1, PPP1R14A, IGHV3-9, HS1BP3, MDFI, NPAT, SDC2, CTSL, SNRPA, DNAJC6, PRNP, RIGI, TMEM140, PRRC2A, ANXA6, ST6GALNAC1, NUP153, BBOX1, CORO1A, ICAM1,
CAVIN1, GGA1, GP9, DAND5, PLIN4, DYNLT1, ARHGAP17, OPRK1, SERP2, RNASE6, LATS1, MCM8, TF, HPS1, MXD4, HLA-DOB, IL17C, MAN2A1, IRF7, TAF12, DCTN2, TOMM40L, OGT, ZNF80, CP,
LMAN1L, RAP2B, SNRNP200, AGAP1, CAV3, DNAJC28, POLN, AP2B1, EEF1A1, PLCH2, SP3, DYNLT3, GAGE12F, IFNA2, ABHD5, GAGE12I, STAT1, YIPF5, DICER1, KCNAB2, MTR, HSP90AA1, ISG15, COPE, HDX,
ADGRL4, STX18, GUK1, AKAP13, OTOS, TXNL4B, CYTH1, HPS3, PRDX6, TRIM68, NBAS, MAPK1, ATRAID, SRPRA, CSPG5, DEFB106B, IL2RG, TMBIM4, APOBEC3H, NSG2, PPP2R1B, SLC36A4, KARS1, KPNB1, CUX1,
C11orf40, MIS18BP1, CXCR4, KPNA2, MOV10, SDSL, SGTA, LPO, GGA2, RNASE2, NALF2, PPP1R10, NECAB2, PLIN3, PODXL, RNASET2, CDK5R1, PPT2, IFIT1, PRG4, PID1, FGGY, SNX13, CYP4F2, NPVF,
STAB2, SUSD4, ISG20, ERBB2, DDX56, WRAP73, TRIM29, FTH1, PPIB, GCN1, ANKRD17, PMEL, CDKN2B, NDUFB1, FAM3A, IL6, ITM2C, DSE, DNAJB1, RER1, ACE2, ZCRB1, ATP6V0A4, SDCBP, B2M,
TMC6, NOS3, DOK1, FAR2, STX5, ACTG1, RAB1A, GGA3, ISL2, ARHGEF1, CNBP, TMED7, DHFR, NUCLEOLIN, PBRM1, NELFCD, ARF5, PML, IL10, TXN, PPIG, PRB3, LAMP1, DCTN1, ACTB,
PDLIM7, TRIM10, GZMM, CFTR, TOP1, EPHA2, COPB2, LDLR, SRSF7, AKT1, ANXA2, HMGA2, C1orf174, HM13, TRIM26, WDR44, SHMT1, CASP3, SKIC2, TSN, TCEA1, SCGB2A2, CREB3L2, ENTREP3, CDR1,
F9, PYGO1, EFNA5, TRIM15, ALDH18A1, SPAG1, DNAJC16, GOLGA5, SNX17, KIF21A, TLR4, FTL, CSNK2A1, GGN, LMBRD1, PATE1, FEZ1, IL4, AHSG, CXCL10, TFDP3, SRSF9, CYTH2, PABPC1, SIM2,
ARMC9, FAM107A, TLR3, CDIPT, SQSTM1, YIPF1, KLRC3, PDZD8, NEDD4, ZFP36, SP1, SRRM1, THAP3, PRAMEF9, PELO, RRM2, MIR98, CMAS, FBXO17, FAM120B, C4A, PFN2, MFF, MPPE1, USF2,
ARFGAP1, VPS4A, GPANK1, NECTIN1, PLA2G1B, COPB1, KDELR1, CARD17P, CPB1, IGHG1, CSF2, SLC35D2, INS, TNFSF4, EEF1A1P6, GPX2, SAG, SEC23IP, ANK1, NPEPPS, LEP, SEC31B, FKBP1B, SCFD1, APOBEC3B,
GAS1, VSIG4, SRFBP1, CSNK2B, SRPX2, LMNA, PDZK1IP1, SEBOX, FAR1, GPR176, PSEN2, ALG6, TGOLN2, CST5, GAPDH, DGAT1, REV3L, ZW10, TMED10, AK7, SP100, HOXC4, LACTB, TYMS, PGA3,
PGA4, MASP2, SPARC, BCAP31, DNM2, DIAPH2, HNRNPK, SUGP1, IFNG, NLE1, DNMT3B, ABCE1, ANO7L1, TACSTD2, SETX, PDSS1, CYP21A2, PDCD1, ACADM, RERE, MAD2L2, AGL, IFITM3, HDAC11, GTF3A,
FRS2, CNTN1, KLK11, SLC5A7, BAIAP2, ASPN, SERPINA2, NBPF10, MADCAM1, CTSS, CD2, CTSB, CNOT2

Gene set: viral capsid
The protein coat that surrounds the infective nucleic acid in some virus particles. It comprises numerous regularly arranged subunits, or capsomeres. (Gene Ontology, GO_0019028)
